# Post-vaccination measles

Organism: Homo sapiens
Source: Human Phenotype Ontology gene annotations

Infection with the measles virus of the live-attenuated vaccine. This is an extremely rare event and may indicate immunocompromise in some cases.

Genes with this phenotype in their diseases (3):
- IFNAR1 (interferon alpha and beta receptor subunit 1): immunodeficiency 106, susceptibility to viral infections (OMIM:619935, 1/1)
- IFNAR2 (interferon alpha and beta receptor subunit 2): immunodeficiency 45 (OMIM:616669, 1/1)
- STAT2 (signal transducer and activator of transcription 2): primary immunodeficiency with post-measles-mumps-rubella vaccine viral infection (OMIM:616636, 1/5)

Identifier: HP:0020088
Synonyms: Vaccine associated measles
Parent terms: is a Infection following live vaccination
